Organism: Homo sapiens
Source: ChEA3, ARCHS4 co-expression library
Content: the 300 genes whose expression follows the factor's most closely across public RNA-seq samples

Co-expressed genes (300):
TRAF1, KDM6B, TMOD2, SPTAN1, PPP3R1, ETS1, SV2B, PPP1R16B, GRIN2B, HERC1, MLLT6, KCNA2, VPS13D, AKAP11, IDS, BICDL1, MACF1, MAP1A, MYO5A, ANK2, PPTC7, SYNE1, MYCBP2, GAS7, KDM7A,
SPOCK2, KLF13, CYLD, PRKCB, CAMK2A, WNK1, JADE2, ATP8A1, BLTP1, PI4KA, HPCAL4, SMG1, DOCK9, KIAA0513, ATRNL1, NFKB2, PDE4DIP, SIK3, SLFN5, AK5, CBX7, RASGRF2, MTURN, DOCK10, RBFOX1,
KIAA1549L, NFAT5, PSD3, SPTBN1, TRANK1, ZBTB4, PCNX1, KCNJ9, LNPEP, MPRIP, ZBTB18, LCP2, GVINP1, CHD3, WDFY3, ATXN1, PIK3R1, TRIP12, PHF24, CYTH1, MEF2D, MARF1, IKZF1, NAPB, PFKFB3,
RAPGEF5, FOSL2, RAPGEF1, IQSEC1, REL, PPP2R2C, HECTD4, CAMK4, MAPK8IP3, CLSTN1, MBNL1, KCNMA1, TPPP, UNC13A, TRAF3, RAPGEF4, SLC6A17, ATP2B2, GABBR1, TCF7, TNIP1, UBR3, SCN2A, SMCR8, KDM2A,
CFLAR, MEF2C, LMTK2, KCNQ5, FRMPD4, ABR, STAT5A, ADAM22, DOCK3, BSN, N4BP1, BCL2, SMG1P1, ATP9A, USP12, YWHAG, KMT2D, SUN2, KIF5A, SHC3, PPP1R9B, SYN2, DNAJC6, INPP4A, SLC12A5,
UBR4, GRIN2A, PTK2B, ADCY1, TCF20, DNM1, LRP1B, NCS1, ARHGAP21, CALM1, GRIN1, PLEKHM2, MAML2, SRRM2, DLGAP1, IL7R, DLG4, DYNC1H1, RNF169, FAM168A, SMARCA2, SUMO2, ITPKB, DLG2, SCN8A,
FNBP1, CARMIL2, SNPH, PACSIN1, PLCB1, EEIG1, HIVEP1, ATXN7L3, CAMKK2, ATP2B3, ATM, SBF1, DIRAS2, RASGRP1, ABLIM1, OTUD4, RAB6B, SEMA4D, IL4R, CREBBP, SBNO2, ATG2B, CALM3, NGEF, SSH2,
RNF19B, NIN, CLSTN3, SNRPC, ARAP2, RBM33, KALRN, AFF4, RAPGEF2, WDR82, KIF1B, KAT6A, SOD2, SECISBP2L, PHYHIP, GBP2, DENND5A, CNTNAP1, ZNF365, PAFAH1B1, TAP2, TSPYL2, PNMA8B, DNAJB2, ARHGEF2,
KLF9, ATP2B1, MED13L, CAMTA2, CPLX2, SKI, ESYT2, MPPED1, SIRPA, SYP, NR4A3, GABRA4, OGFRL1, MINK1, IGF2R, AKNA, PRDM2, KCNS2, PREPL, KCNT1, RIMS1, DGKZ, CREG2, TAB2, WIPF1,
RIMS3, UTRN, STX1B, SNAP91, FBXO41, LONRF2, ATP11B, PEX5L, CAB39, CD274, CDKN1B, NHP2, ATP1A3, ST8SIA3, RGS7BP, SYNGAP1, GPR158, GABARAPL1, PIP5K1C, CIC, DENND4A, FAIM2, AKT3, ARHGAP32, MADD,
AKAP13, SORL1, OPTN, PGGHG, GRM5, DDN, SOCS3, PACS1, CADM2, TMEM151B, NDRG4, HUWE1, ANAPC11, ZNFX1, TRAPPC10, RASSF5, PTPRC, RPH3A, AAK1, RASA3, LYNX1, FYN, AGAP2, STK10, ERBIN,
RNF213, MAP3K5, DENND11, CAMK1D, KIF1A, RASGRF1, LDLRAD4, PTPRJ, CYFIP2, ELK4, AHNAK, APOL6, SETX, ARHGEF11, TNFSF14, SLC12A6, KIF21B, TIAM1, BANF1, TLE5, NR3C1, KCNAB2, LENG8, STXBP1, SMCHD1

Transcription factor: HIVEP2 (HIVEP zinc finger 2)
